nuclear pore outer ring
Xenopus tropicalis, Gene Ontology annotations

A subcomplex of the nuclear pore complex (NPC) that forms the outer rings of the core scaffold, a lattice-like structure that gives the NPC its shape and strength. In S. cerevisiae, the two outer rings each contain multiple copies of the following proteins: Nup133p, Nup120p, Nup145Cp, Nup85p, Nup84p, Seh1p, and Sec13p. In vertebrates, the two outer rings each contain multiple copies of the following proteins: Nup133, Nup160, Nup96, Nup75, Nup107, Seh1, Sec13, Nup43, Nup37, and ALADIN. Components are arranged in 8-fold symmetrical 'spokes' around the central transport channel. A single 'spoke', can be isolated and is sometimes referred to as the Nup84 complex (S. cerevisiae) or the Nup107-160 complex (vertebrates).

Identifier: GO:0031080
Synonyms: Nup107-120 complex; Nup107-160 complex; Nup84 complex
Parent terms: is a nuclear protein-containing complex; part of nuclear pore
Aspect: cellular component
Evidence codes: IBA biological aspect of ancestor; IEA electronic annotation; ISS sequence or structural similarity

Genes annotated directly (3):
- nup37 (nucleoporin 37kDa): part of, IEA; IBA
- nup85 (nucleoporin 85kDa): part of, ISS; IBA
- seh1l (SEH1 like nucleoporin): part of, ISS; IBA

Genes annotated directly: part of, IBA (4):
- nup107 (nucleoporin 107kDa)
- nup133 (nucleoporin 133kDa)
- nup43 (nucleoporin 43kDa)
- sec13 (SEC13 homolog, nuclear pore and COPII coat complex component)
